Organism: Macaca mulatta
Source: Gene Ontology annotations
Aspect: biological process
Evidence codes: IEA electronic annotation

Genes annotated directly (1):
- ATP5IF1 (ATP synthase inhibitory factor subunit 1): involved in, IEA

GO term: mitochondrial depolarization
The process in which the potential difference across the mitochondrial membrane is reduced from its steady state level.
Identifier: GO:0051882
Synonyms: mitochondria depolarization; mitochondrial depolarisation; mitochondrial membrane depolarization; mitochondrion depolarization
Parent terms: is a regulation of mitochondrial membrane potential; is a membrane depolarization
